PROSER2 (Homo sapiens): relations recorded in curated interaction databases

PROSER2 interacts with ACTB (BioGRID) [PMID 21988832, 34079125]; ANK3 (IntAct/BioGRID) [PMID 28514442, 33961781]; APP (BioGRID) [PMID 21832049]; ARVCF (BioGRID) [PMID 33961781]; BCAT1 (IntAct/BioGRID) [PMID 28514442]; CDKN2C (IntAct/BioGRID) [PMID 28514442, 33961781]; CLIC1 (IntAct/BioGRID) [PMID 28514442, 33961781]; CLIC3 (IntAct/BioGRID) [PMID 32296183, 33961781]; CSNK1G3 (IntAct/BioGRID) [PMID 28514442, 33961781]; CTU2 (IntAct/BioGRID) [PMID 28514442]; DHPS (IntAct/BioGRID) [PMID 28514442]; EPS8 (BioGRID) [PMID 21988832]; ESR2 (IntAct) [PMID 21182203]; EZR (BioGRID) [PMID 34079125]; GNPAT (IntAct/BioGRID) [PMID 28514442]; GRPEL1 (IntAct/BioGRID) [PMID 28514442, 33961781]; GSPT1 (BioGRID) [PMID 33961781]; GTPBP2 (IntAct/BioGRID) [PMID 28514442, 33961781]; HDAC2 (BioGRID) [PMID 30737378]; HSPA2 (BioGRID) [PMID 33961781]; HULC (BioGRID) [PMID 32572027]; IMP3 (BioGRID) [PMID 33961781]; INPP5K (IntAct/BioGRID) [PMID 28514442, 33961781]; IPO4 (IntAct/BioGRID) [PMID 28514442, 33961781]; ITFG2 (IntAct/BioGRID) [PMID 28514442, 33961781].
PROSER2 interacts with KAT5 (IntAct/BioGRID) [PMID 32296183, 33961781]; KLHL8 (BioGRID) [PMID 33961781]; KPTN (IntAct/BioGRID) [PMID 28514442, 33961781]; MAPRE3 (BioGRID) [PMID 34079125]; MEMO1 (BioGRID) [PMID 33961781]; MTHFD2L (IntAct/BioGRID) [PMID 28514442, 33961781]; NELFA (IntAct/BioGRID) [PMID 28514442, 33961781]; OBSL1 (IntAct/BioGRID) [PMID 28514442, 33961781]; PDCD10 (IntAct/BioGRID) [PMID 28514442, 32296183, 33961781]; PHF1 (IntAct/BioGRID) [PMID 28514442, 33961781]; PKM (IntAct) [PMID 24606918]; POT1 (IntAct/BioGRID) [PMID 21044950]; PRKN (BioGRID) [PMID 35987950]; RDH13 (IntAct/BioGRID) [PMID 28514442, 33961781]; RDX (BioGRID) [PMID 34079125]; RIGI (BioGRID) [PMID 32513696]; SENP5 (BioGRID) [PMID 33961781]; SLC25A43 (IntAct/BioGRID) [PMID 28514442, 33961781]; SNX27 (IntAct/BioGRID) [PMID 28514442, 33961781]; STK24 (IntAct/BioGRID) [PMID 23455922, 28514442, 33961781]; STK25 (IntAct/BioGRID) [PMID 28514442, 32707033, 33961781]; STK26 (IntAct/BioGRID) [PMID 28514442, 33961781]; TYK2 (IntAct/BioGRID) [PMID 28514442]; TYMS (IntAct/BioGRID) [PMID 28514442]; UBR1 (BioGRID) [PMID 33961781].
PROSER2 interacts with VWA8 (IntAct/BioGRID) [PMID 28514442, 33961781]; XPO1 (BioGRID) [PMID 26673895]; YTHDC1 (BioGRID) [PMID 21988832]; YWHAG (IntAct/BioGRID) [PMID 36931259]; YWHAH (IntAct/BioGRID) [PMID 36931259]; ZNG1A (BioGRID) [PMID 33961781]; ZRANB1 (BioGRID) [PMID 35944360].